ATF3_K562_hg19_3
Homo sapiens, Harmonizome dataset ENCODE Transcription Factor Binding Site Profiles

Set type: transcription factor binding site profile
Association: gene-transcription factor binding site profile associations by binding of transcription factor near transcription start site of gene in cell line
Measurement: transcription factor DNA-binding by ChIP-seq

Genes (647):
NUP214, SLC25A51, CLN3, DHX35, GPAM, UVSSA, ZNF2, GNPDA1, USP14, GTPBP10, OSGEP, MSL3B, TWF1, SPPL3, HOXC13, EIF2S2, ARL2, PSMA3-AS1, SPRYD4, CDK11A, WDR74, FBXO45, LONP1, NTHL1, ZNF614,
ERP29, CHLSN, SAP30BP, XPNPEP3, SLC38A6, HPS4, ACOX3, THAP8, TMEM116, MIR3917, NAF1, EXOSC7, POP4, KIF15, RECQL5, THRAP3, SUPV3L1, SYNGAP1, RBM42, ATP6V1C1, DCPH1, LOC100129917, DRC8, EIF2B1, COPS8,
LAMTOR5, PGP, PPAN-P2RY11, ADAM10, MECR, CTSA, RRAGC, TMEM9B, BET1L, STMN1, PHF7, SNORA21, PRKAR2B, SEPTIN7P2, ANKRA2, PSME3, ANAPC2, RRP1B, SRPRA, MAP2K1, CNOT7, MMUT, PSMB2, LDAH, KLHDC4,
SLC36A1, GPALPP1, UBE2Q1, EMC7, PPAN, PRPF31, PPP2R3B, DDX51, ZNF706, ATP6V0E1, AP5S1, RRM1, RAD52, FAM168B, LOC100287042, ZDHHC3, MRPL55, CTCF, LOC100506469, CDK7, ZNF292, EIF4G1, UTP25, AK8, ODR4,
AP2B1, RNF166, PKN2, SPATA2L, PEX10, PPIG, VPS33A, RPL18, SKIC8, AP5Z1, MAP4K1, PHKB, ELAVL3, SENP5, MRRF, ZNRD2, CCT6B, RAD9A, PPP4R3A, DYRK1B, BLOC1S5-TXNDC5, HPS5, ZEB1, GTF2E1, LIAS,
LOC100288069, LOC100506713, ZNF133, RNASEK, U2AF1, ZNF721, PGBD4, MAP3K7, SIRAL1, ATG5, MICOS13, DYNLT2, ZNF436-AS1, ATP6V1H, TRMT2A, ABCE1, SERF2-C15ORF63, RNPS1, MIR1282, KLC4, DNAAF19, ZNF593, ZNF436, RPIA, RRAGB,
P4HB, APTX, TSC2, GUSB, RMND1, FUBP3, TRMT44, CNOT1, ESS2, AOPEP, KDM4C, EMC8, LOC100507564, SLC35E3, CDCA8, NR1D2, CCNT1, LAMP1, MTHFSD, NPHP1, COMMD4, FAF1, SNORD55, MDN1, CTU2,
NEURL4, WASHC2C, BAX, ZNF830, IQCC, PIGG, DUS2, RNF139, FANK1, TMEM237, SLC25A16, NUFIP1, TPD52L2, CDK11B, CTSD, SUMF1, LINC00200, RMDN3, IRAG1-AS1, SPRING1, UBE2B, CACUL1, EDF1, BUD23, NR1D1,
ZC3H18, PEF1, MED6, PURB, BOD1, NUP133, SF3B5, GLA, ANKRD12, SLC9B1, DNAJC30, RCBTB1, DPH3, ZNF263, EXOSC9, VPS37A, PABIR1, CEP162, PRMT3, CCNK, SPOCD1, VPS50, AMDHD2, ATXN1L, KLHL7,
RANBP1, ILF3, MPND, BLOC1S5, CENPW, DHX40, MUL1, MFN2, RBM15B, ZBTB40, CCDC32, ZNF367, BCL2L2-PABPN1, BAP1, RPL9, ZNF76, SRRD, WASHC2A, DHRS1, RNMT, TAF11, SYNRG, GATC, PTPN11, DVL2,
MRPL2, ATG3, UBAC1, DRAM2, FAAP100, PHAF1, FBXW9, TSPEAR-AS2, NUP188, E4F1, CIAO3, SNAPC5, PINX1, NOLC1, PFAS, AFF4, PPIL4, RNF141, KAT5, TFPT, HSF2BP, UVRAG, SSU72, C9orf78, SHPK,
DHDDS, COQ7, PIGU, COX4I1, MAGOH, RCE1, MTDH, SLC49A4, RPS8, FBXL9P, MCOLN1, ZNF337, NAT10, HSDL1, UQCC6, SGTA, GOLGA1, GUK1, ATP9B, MLX, ATP6V0B, UBAP2, NSMCE2, IGF2R, CWC25,
MTCH1, RPA1, RPLP2, MORF4L1, LAMTOR1, RBM18, ICE2, B3GALT6, FAM174C, MIR4453HG, TUBGCP6, C1orf35, DNAJC8, CUTA, MAPKAPK5, RAB3IL1, RNASEK-C17orf49, MIR4453, MRPL4, TMEM216, TTC1, ISG20L2, C19orf47, GLYR1, PTPRS,
ECD, WFDC3, SMCR8, MRPS17, KLHL12, PACRGL, RAD50, PDCD7, CCDC86, HAUS2, SLC35A4, PET117, NFX1, VCPKMT, PTPDC1, KIAA1143, HDAC6, METTL4, CDCA5, POLA1, FANCD2, CLEC16A, ZFYVE28, SDF4, MRM3,
ETFDH, ADPGK, PLD3, DNPH1, YBX1, BRMS1, ZFTRAF1, MAPKAPK5-AS1, FBXW7, NOC4L, ELP3, EIF4E, TMEM230, SLC38A7, LOC100272217, PARP6, CHMP4B, SMYD4, C4orf46, PIP4P1, MED9, RRP1, TRAPPC2L, EIF4B, TOP3A,
CNPPD1, MIEN1, ANAPC10, SPNS1, AIRIM, GPKOW, NUP153, ATXN3, SPTLC1, NDC80, MIF4GD, SPHK2, LANCL2, SLC37A3, TRPM7, HAGH, ST13, ZC3H3, ATAD3B, QTRT1, PRKRIP1, RAB8B, BBOF1, PRDX6, CC2D1B,
CENPQ, ARL2-SNX15, MKS1, GAN, SLC35A5, IPO11, CSNK1G2, BLOC1S1, HEXA, LRRC14, HAUS5, METTL25, ZFPL1, LRRC57, TRMT5, ERLIN2, ARFGEF2, WASHC5, COG5, SCFD2, PHF20L1, ATRIP, FDXR, SLC35B1, EFTUD2,
SNF8, PDCD6IP, CTDP1, MIR4273, LTAP1, ABCF2, ISCU, CFAP68, AASDH, ANKRD17, CEPT1, C6orf52, WDR62, NOL10, NCBP2, KIFC2, TSR3, RAD18, CCDC9, SNORD105, CCT4, MIB2, DNAJC19, NUBPL, NEU1,
HSD11B1L, MIMS1, HOXB7, SNAP29, RECQL4, RABL3, MIR4727, ARID4A, G6PC3, GAA, ANKS1A, GTF2H3, CCDC124, GALNS, GET4, ATP6V1G1, CWF19L1, EMC3, TPP1, COX18, TRMT61B, CLCN6, TMEM147, APBB3, VPS11,
WDR4, FNIP1, CHMP1B, DOLK, ZEB1-AS1, RNFT2, DUS4L, PSMB6, SSNA1, NDUFV1, WDR53, RNH1, LRRC40, CTNS, THAP4, CFAP410, CD164, C1D, FASTKD4, APEX1, DYRK1A, EPRS1, RETREG2, FKTN, TPR,
COMMD8, SRSF11, FDXACB1, METTL25B, MARCHF8, RFT1, RPUSD4, ANGEL1, KPTN, CIDECP1, HSPBAP1, NUP155, BCL2L2, MIR663A, PUM3, SNORD46, EIF3K, ENTPD5, GNPTG, EIF3B, UBR4, GLOD4, NUP42, HINFP, RAB1A,
TSLIG2, MTCH2, TOMM7, ERMARD, VGF, NDUFA10, ATG4B, DNAAF1, DNAJB12, FLJ30679, ANKRD30BL, SPACA9, POLR3F, NRAS, GNS, GATD1, UBAP2L, NEURL2, SLC35B2, TBL3, DZANK1, PI4KA, ATAD3A, ADAR, LRRC37A3,
WWP2, USP20, CLPTM1L, GGCX, CCDC59, SCAF11, CATSPERD, TRIAP1, ZFAND2A, DYNC2LI1, DNTTIP1, NOP9, RPS6KB2, PAK1IP1, STEEP1, ORMDL3, SLC35F6, COMMD9, FOXRED1, RPL23, CREBRF, FAM89B, FAHD1, CMTR1, TSN,
NAGPA, RIMOC1, SLC60A2, LOC645513, MOB2, SEPTIN7P9, CTC1, RIC8A, BET1, CLCN7, CENPK, BLOC1S1-RDH5, DXO, ATP6V0D1, TPT1, SUMO3, OXNAD1, LOC100506023, EXO1, UBXN1, ZNF181, LMBR1, RANBP6, HEXA-AS1, PWP1,
SIK3, TRMO, NEK2, RLF, NPTN, TOMM6, TMEM208, DDX28, UBE4A, GHITM, PPWD1, XAB2, TIMM13, DCAF1, FAM149B1, EIF5A2, SART3, NAPA, GTF2H1, SGO1, MTHFR, CYP4F24P, ITFG1, SLC35E1, KMT2A,
SETD3, UTP15, BDP1, PET100, CDK2AP2, CDK4, RAD23A, DPP7, GPRASP3, ABT1, UBN1, SNRPC, ZNF507, ATG7, MAX, HNRNPH2, SLC35F5, NAA40, RANBP2, RFC1, MFSD1, ACAD9
